microRNA set: Uchl1
Species: Mus musculus
Database: miEAA, miRTarBase mature

microRNAs (1):
mmu-miR-181b-5p
